Organism: Homo sapiens
Source: ChEA3 tissue library, cervix
Content: genes co-expressed with the factor in samples of this tissue

Co-expressed genes (300):
RP11-692C23.1, RP11-529A4.5, RP11-510N19.3, RP11-776A13.2, RP11-345E19.2, AC007326.12, RP11-65B23.5, RP11-321E2.6, LSM3P5, RP1-85D24.2, RP11-665C14.1, NLRP13, RP11-510N19.2, MICF, AJ239321.3, OR4C1P, OR10A7, CTB-113I20.1, OR6C73P, MRPL50P1, OR4K15, BP-2168N6.1, RP11-58H15.3, RP11-269M20.1, MAGEB6B,
RP11-98L5.4, KRT8P43, MRPL51P2, RP1-300I2.3, RP11-1003J3.1, LA16C-360H6.2, TPRX1P1, PRSS33, GKN1, CXADRP1, RPL21P24, CEP57L1P1, IGKV1OR22-1, CTD-2313J17.3, RP11-348A7.1, RP11-368J21.4, SEPTIN2P1, GGTLC5P, AC019129.1, RP11-844G16.1, SLC6A7, RP11-471G13.5, IL31, FAF2P1, RP11-266I3.9,
TRIM10, RPL23AP92, CYP1A1, AC016292.3, BMS1P11, TMEM270, FTHL18P, RAC1P3, TRIM15, C11orf86, RP11-337C18.4, CREG2, MEGF6, NDRG1, TFAMP1, LIPI, RP11-809H16.3, AL022345.10, KRT3, FABP12, RP11-298A10.2, RP11-736N17.9, NOX5, PLB1, PGK1,
RP11-613E4.4, AC090505.5, NDST4, BNIP3P33, FAHD2P1, PTK6, MRPS17P9, RHAG, MT1P1, TSPAN8, RP3-452M16.1, HGD, RP11-360O19.1, RP4-744I24.4, RP11-122L4.2, IGBP1P5, ATP6V1G1P2, UBE2CP2, EPS8L3, GAGE12B, ENO2, AC126544.4, CASR, AC108938.3, RP11-124G5.2,
RP3-467N11.2, PRSS36, DNM1P32, CEACAMP11, NRG4, MUC13, KRT16P1, PLIN2, CIMAP1D, TPT1P13, RPSAP65, RP11-583F2.6, MOB1AP1, SLAMF6P1, RP11-411G2.1, RPL29P33, KRT8P26, LSM3P2, AC068831.12, RP1-261G23.4, RP11-507K13.6, REN, OPTC, PPFIA4, DHRS7C,
RP11-927P21.8, AP001052.1, EGLN3, RP11-799D4.1, CMAHP, ELF3, RP11-419M24.5, RP11-382B18.6, ETNPPL, TRIM31, AC008694.2, TPI1P4, SDR42E1P5, ESRRAP1, ITGA5, RP11-432M8.8, PGAM4P2, ANGPTL4, SLCO1B3, RP11-415I12.2, ABCC8, RP11-500M10.1, PTPRR, RP11-96F8.1, RP5-1055C14.6,
RPL39P38, CA9, RP11-328L11.1, RP11-209D20.2, HMGN2P34, CCDC187, AKR1C5P, HILPDA, FA2H, TGIF1P1, HMGB3P7, PCNAP4, S1PR4, AHCYP3, ATP5MGP2, NEU2, CYP3A51P, ODAM, SLC35G3, CLUHP10, ABCD1P3, DDIT4, GRK5, FAM107B, FFAR3,
GLP2R, HK2, RP11-156G14.6, CTA-253N17.1, AC024060.1, EMC10, RHOF, GRB10, USP17L14P, KB-1125A3.13, ARRDC5, PTPRH, GPRC5A, ACSL5, APOH, CLIC5, ANKRD37, RPL23AP8, PFKFB4, PPP1R3G, EGLN1, WDR54, RP11-753C18.8, LUZP6, RP11-632K20.8,
BNIP3, KIAA0319, FAM162A, NUDT18, RPSAP73, ERI1, SRRM1P2, CH17-13I23.2, RP11-393K19.1, HS6ST1P1, HHLA2, CYCSP19, PPP1R3C, LPIN2, ALOX15B, FZD10, RPL12P30, ADM, SRMS, RP1-130G2.1, NPY, SLC13A2, DHDH, MTND4LP13, FGF12,
PIM1, RP11-576C12.1, KRT40, CREB3L3, CNNM2, CIMAP2, B3GNTL1P1, IGFBP3, BZW1, SLFN11, RP11-1021O19.2, MXI1, SLC2A1, RP11-735A19.3, AC018641.7, TRBV20OR9-2, PITPNM3, RP11-61L23.2, SNRPFP2, RPL23AP29, ALDOC, WFIKKN1, COTL1P1, RP11-392E22.3, CH17-248H7.2,
LDHA, EIF4A2P5, RP4-800G7.1, ACTN4P2, RP13-150K15.1, TBC1D3P2, RP1-85D24.3, RP11-537E18.1, PRSS41, RP11-161N3.3, MYO15B, CTSLP8, FBXO21, ABTB1, ZSCAN5C, ADSS1, SERPINB1, RPSAP43, RANP1, OR8A2P, SNX8, UBASH3A, ARIH2P1, KRT10, RP11-1O7.1,
SCT, KDM3A, RHOT1P1, TFR2, CTB-31N19.2, FOXF2, TNFRSF1A, OMP, ARFGEF3, RPL23AP80, KLRC2, UQCRFS1P3, RP11-231C14.8, TRIM29, AC005077.5, RHPN2, RPL22P19, CNOT8, AC092570.1, ESYT2, APEX2, RP11-96C23.12, GRID2IP, AKAP12, AC016717.1

Transcription factor: SPIC (Spi-C transcription factor)
